Gene set: MP_ABSENT_OOCYTES
Species: Mus musculus
Database: MSigDB 2026.2.Mm, Mammalian Phenotype Ontology
Description: absence of mature germ cells in the female
Exact source: MP:0004805

Members (36):
- 1700028K03Rik (RIKEN cDNA 1700028K03 gene)
- 4930447C04Rik (RIKEN cDNA 4930447C04 gene)
- Atm (ataxia telangiectasia mutated)
- Atr (ataxia telangiectasia and Rad3 related)
- Bcl2 (B cell leukemia/lymphoma 2)
- Cdk2 (cyclin dependent kinase 2)
- Dmc1 (DNA meiotic recombinase 1)
- Elavl2 (ELAV like RNA binding protein 2)
- Fancl (Fanconi anemia, complementation group L)
- Fshr (follicle stimulating hormone receptor)
- Kit (Kit proto-oncogene receptor tyrosine kinase)
- Lhx8 (LIM homeobox protein 8)
- Majin (membrane anchored junction protein)
- Mcmdc2 (minichromosome maintenance domain containing 2)
- Meiob (meiosis specific with OB domains)
- Meioc (meiosis specific with coiled-coil domain)
- Morc2b (microrchidia 2B)
- Msh5 (mutS homolog 5)
- mt-Tk (tRNA lysine, mitochondrial)
- Nbn (nibrin)
- Nobox (NOBOX oogenesis homeobox)
- Prdm1 (PR domain containing 1, with ZNF domain)
- Rad21l (RAD21-like (S. pombe))
- Rbm46 (RNA binding motif protein 46)
- Rec8 (REC8 meiotic recombination protein)
- Slx4 (SLX4 structure-specific endonuclease subunit)
- Sohlh1 (spermatogenesis and oogenesis specific basic helix-loop-helix 1)
- Spata22 (spermatogenesis associated 22)
- Stag3 (STAG3 cohesin complex component)
- Stra8 (stimulated by retinoic acid gene 8)
- Sun1 (Sad1 and UNC84 domain containing 1)
- Syce1 (synaptonemal complex central element protein 1)
- Terb1 (telomere repeat binding bouquet formation protein 1)
- Trim37 (tripartite motif-containing 37)
- Wdr62 (WD repeat domain 62)
- Zcwpw1 (zinc finger, CW type with PWWP domain 1)
